# cytoplasmic side of plasma membrane (GO:0009898)

Organism: Rattus norvegicus
Source: miEAA, GO Annotations indirect mature

microRNAs (18):
rno-let-7d-5p, rno-miR-1-3p, rno-miR-130b-3p, rno-miR-132-3p, rno-miR-144-3p, rno-miR-146a-5p, rno-miR-193b-3p, rno-miR-199a-5p, rno-miR-21-3p, rno-miR-21-5p, rno-miR-212-3p, rno-miR-216a-5p, rno-miR-26a-5p, rno-miR-26b-5p, rno-miR-30c-1-3p, rno-miR-351-3p, rno-miR-351-5p, rno-miR-499-5p
